Organism: Caenorhabditis elegans
Source: WormEnrichr library RNAi Phenotypes WormBase 2018
Set type: genes associated with a phenotype

Genes (36):
cdl-1, cyk-1, F02D8.1, F29B9.5, grd-12, grd-13, grd-14, grd-7, hbl-1, hlh-28, hlh-29, hpl-1, hpl-2, K12C11.1, lin-13, lin-14, lin-28, lin-42, lis-1, mag-1, ned-8, nud-1, pad-2, ptr-11, ptr-18,
ptr-23, ptr-3, R05D3.8, rfl-1, rfp-1, smo-1, uba-2, ubc-12, ubc-9, ula-1, xnp-1

Gene list: everted vulva WBPhenotype:0000696
